Organism: Mus musculus
Source: miEAA, miRBase Pubmed precursor

microRNAs (6):
- mmu-mir-429
- mmu-mir-365-1
- mmu-mir-449a
- mmu-mir-450a-1
- mmu-mir-448
- mmu-mir-365-2

microRNA set: 15735639
